Gene set: MCF7
Species: Homo sapiens
Database: Harmonizome dataset DepMap CRISPR Gene Dependency
Description: cell line derived from Breast Carcinoma Metastasis (Cell Model Passports, SIDM00148)
Link: https://depmap.org/portal/cell_line/ACH-000019
Set type: cell line
Association: gene-cell line associations by sensitivity of cell line to gene knockdown
Measurement: relative cell proliferation

Genes (894):
BMP7, BCAS1, GABARAPL2, MBNL3, CRB1, SLC18B1, NTNG1, NSUN6, REG4, ZNF831, APPBP2, CYP24A1, ARFGAP2, CYP4F3, CTLA4, C2CD2L, NNT, CYP2A7, TCHHL1, PPM1E, CIB3, ESR1, METTL2B, KCNIP1, ABRA,
LRRN2, MLLT11, CDH19, DENND2C, BTG2, NCOA3, UPK2, PTPN22, SMIM5, CCDC181, IGFBP5, OLFML1, PRR11, RSBN1, CYP2B6, HARBI1, TEX14, CD1B, TEKT1, BTN3A3, PLEKHA6, CIC, IAH1, VAV3, GIP,
DCDC1, GSC, TMIGD2, CRISP3, PFKFB2, SORBS1, ZNF688, NPL, FXYD2, THUMPD2, CA4, CALML4, SYT6, CACNB2, PWWP3B, PREX1, HNMT, ZSCAN32, RPTN, BTBD9, TAFA3, LMBRD1, SYTL2, LYPD1, RPS6KA5,
CRYZ, GNAI3, TMEM31, FBXW9, ADGRE2, TBX2, SULF2, FKBP7, CATIP, INKA2, KDM3A, TMEM126A, IL12RB1, RFX8, TCIRG1, NPEPL1, CRY2, TRIM33, NFASC, PCSK5, KCNAB1, PDLIM1, ILDR1, ARL13B, SLC6A17,
GLI3, TCEAL2, KLK8, ZNF616, CST5, GLRX2, ZFR2, AP4B1, ZC3H7B, AMPD1, ARL5B, XKR6, WDR27, CHRDL2, FAM209A, COL5A3, CCDC184, PLEKHB1, MAPK8IP1, KIF16B, ATXN7L2, PTPRG, STX10, KIRREL2, ZMYM2,
DUSP21, SNX11, LCE6A, CHCT1, OR2T12, SHFL, CCDC91, BMPER, TMEM63B, GCHFR, PIWIL3, GFRA2, TM6SF2, DBI, ZNF621, ZNF747, GH2, TFAP2C, COL11A2, CD83, NXF3, BCAS4, PRKACA, SDF2, SLC45A3,
RNF169, FBXO9, SPESP1, MAPKAPK2, MB21D2, EFHC1, ALDH16A1, HENMT1, NPAS3, CXCR1, EN2, GSTM3, ZKSCAN4, GNA11, GATA3, SLC5A5, OAZ3, HORMAD2, ZNF253, FIGN, MCTP2, PRKAB2, APOBEC3H, RET, FOLR1,
KCTD13, FOXA1, ACY3, SUMF1, RNF121, CDK18, RFX4, CDKN2D, EPHB1, ID2, CALN1, RCVRN, PDE2A, MARCHF1, TNNI1, CYP4F22, ALKBH7, ZNF679, FGD6, ERG28, MTMR11, ZNF843, BLMH, SLC60A1, CSTL1,
H2AZ2, ACYP1, LYPD6B, DDHD1, REN, HDAC6, DENND4B, CCDC33, CD101, HMOX2, CNNM3, IL18BP, FASLG, CCDC71L, SVIP, SRPX2, TMEM14C, BDH2, SLC25A24, SIL1, UPP2, KLHL15, NUAK2, LAMTOR5, TMPRSS13,
MOV10, THEM5, RNFT1, VNN2, SYNPR, ERLIN1, ZCCHC12, ESYT3, UPK1B, RTL8B, ACTA2, WFDC6, ELAVL3, NKX2-3, LRRD1, OR4D2, SIGLEC6, TEX38, KRTAP10-3, PHTF1, ASCL1, CFAP92, CRISP1, DNASE2, DHX40,
ASCL3, F2, SMLR1, USF3, NOTCH2, FBXO43, ZNF652, FAM107A, ZBTB42, ANKRD13B, APOBEC4, PFKFB1, OXCT1, CIMIP6, ATP2B4, CORO6, POLR3G, CTSE, GYPC, EPHX2, DPYSL3, FAM187B, KRTAP26-1, SLC5A7, TMEM97,
HLA-DOB, CLEC18A, BACE1, ELAPOR1, EPS8L3, THRSP, LYRM9, SLC6A11, ARG2, ATF1, PTPN21, H1-3, KICS2, STAB2, MKS1, GPD1, ITPRID2, DNAI3, PECR, PTPRJ, AFF3, SH3BGRL3, CDCA4, TMEM205, SCRG1,
ANKRD42, ABCA8, BBS4, BCL2L15, CBR1, LIX1L, TECRL, C16orf46, RSRP1, SLC25A31, NRAS, STIM1, KCNK7, NMNAT3, DCBLD1, ZNF558, ADGRG7, SEMA3E, DTD2, WDR5B, WIPI1, EBI3, USP32, AP1S2, DEFB136,
MS4A15, ST8SIA1, PCDHB1, LHFPL1, METTL21C, GJA9, PHGDH, POLH, CCDC150, FNDC7, BNIPL, SKIL, ZBTB12, LILRB5, JUND, PROK1, SLC7A14, IFT70A, RGS2, PTGES, SIKE1, CHRM4, BMAL2, ZNF625, SPINK13,
PSRC1, FTSJ1, SEBOX, CLEC1B, FCMR, LRFN4, CFAP276, UBE4A, CD53, CEACAM3, ZBTB6, PCGF6, CCL1, NKG7, ACAP2, C16orf95, PHACTR3, ADAM30, ALKBH4, MPV17L2, CACNA1A, LRRC8D, ANKIB1, TEF, TRIM45,
EEIG2, OLFML3, EXO1, LIMD2, ZNF878, TMEM92, C11orf91, RIN1, RIOX2, C12orf60, SLC25A30, PIAS4, VPS37C, CTPS2, CELF1, PDE1C, RS1, NRIP1, KLRF1, PALMD, GLIPR1L1, DAND5, TRMT1, TAT, PLK2,
TTLL6, RASL12, EME2, WDR35, MYBPHL, PCDH12, NSG2, IGSF3, TUFT1, SPATA13, FCGR3A, MTF2, DKK1, DRAM2, PPP1R17, PCTP, PCARE, FCHSD2, NKX2-8, TBC1D2B, RAB38, STAP2, PSPC1, PLAC9, OR13A1,
LY6E, STXBP5L, MC4R, LEMD1, ZNF250, UQCC4, TRMT61B, CHST4, ZNF527, OR1A1, DLAT, TMPRSS3, TMEM243, AMIGO1, ECHDC3, DKK2, PTPRM, ANXA7, PON1, CHD1L, CFAP418, PRR15, RERG, ACTN2, IL17C,
FLT1, URGCP, WASF2, PCDHA8, ZNF441, PARD6B, LY9, LYL1, SPX, ABCB4, PARP16, LDLR, LDOC1, C11orf86, BFSP2, SULT6B1, TCF7, PLA2G7, MYF5, TMED3, BORCS5, TIMM17B, MRTFA, PTRH2, CPB1,
SMG8, FLNB, SRA1, DAZAP2, RMND1, DEPDC1B, CYP21A2, AMPH, SYT10, ACP2, ELMOD3, CSF1, HOXB5, CHD3, RAPSN, ANGPTL6, FXYD4, CTXN1, SAR1B, TMEM184A, ANXA2R, PACS1, ADORA2A, CROT, B3GLCT,
AP3S2, TMCC2, STIM2, TNFRSF13C, PLAUR, CIMAP3, IFT43, RHOD, NUDT17, TBC1D15, ZFYVE1, TMEM38A, RING1, RAG1, CCDC74B, MC1R, ECSIT, GLUD2, CCDC28B, TOGARAM2, HSD3B1, HEATR6, PKD2L1, MADD, NADSYN1,
POGZ, PPFIBP1, IGFL3, C1orf52, GPR85, ZNF451, CBX4, KBTBD4, FRYL, PTPRT, CYTH4, NSUN7, DAPK1, SLC12A8, TMEM229B, BLOC1S2, GPR132, RAC2, APOL2, VTN, H1-5, NPC2, RCOR1, KCNV1, SERPINI2,
LRRC17, MPND, MDM4, BLTP3A, JOSD1, UBASH3A, TCN2, USP47, DDX39A, TMEM185B, HYDIN, C19orf38, PYDC1, ZNF337, STYXL2, QSOX2, KLHL32, ANKEF1, FLG2, ZNF763, INPPL1, CRLF3, C3orf52, BSND, SGCE,
CYP2S1, WDR83OS, ACE, IGF2, TIMMDC1, LDB1, HDHD5, YPEL4, ARRDC2, SPDEF, SNAP91, KDR, UVSSA, OR2B2, SDCBP, KRABD5, POLD4, MTX3, FAM86B2, CPA6, CCDC43, FXYD6, NUDT8, RAPGEF4, NUP210,
TP53I13, MAP3K8, KLHDC8A, NPPC, OSBPL6, CLCC1, GZF1, IFT20, C1orf116, HDIP1, ROBO2, DBP, CS, GDPD1, GRHL2, ABCA13, KLC4, PROP1, ESYT1, SYBU, GNB5, EDIL3, MYOZ3, MTFP1, FBLN7,
PALLD, ADNP, TMBIM4, PPM1D, CSAD, S100A5, KLC1, CTNNAL1, METTL22, PTGR1, PDHA1, RPA4, CD109, KBTBD12, BRMS1, PCMT1, GRID1, TBX10, SPATS1, SELENOK, GLP2R, LRRC20, ZNF2, ATP5MC1, LRRC74A,
PLXNA4, MFNG, AQP4, NANOS3, PCDHGC3, SERP2, P2RY14, MITD1, NRCAM, MBIP, GSG1L, OR51E1, SYT11, GLRA1, SERP1, LIN7C, LANCL1, DUSP15, HTR2C, OGA, SLAMF6, PHYKPL, ZC3H12A, CAPS, MYO18A,
IL13RA2, LEMD3, SV2A, TAB3, HIPK1, HES1, PGM2, NOD1, PRUNE1, MAGEC3, MAN2C1, AMBRA1, CGGBP1, GNAT2, CCDC9B, ANO1, CRTC1, FAM13A, SLC16A4, POMT2, NTMT1, ROR2, GOLGA6D, IQCN, ENTR1,
TSKU, ZNF214, KRT31, CIART, MOGAT2, SLC44A2, SAMD7, TLCD1, TPH2, ZNF793, LHX4, ALDH7A1, CHRM5, CLK1, PCDHAC2, SENP1, POU2F1, KLHL25, PPP4R4, NME5, ZNF3, IP6K3, C11orf24, GPR15LG, H2AC21,
ADSS1, MAP9, EDEM3, SLC24A4, TSPAN15, GDPD5, WDTC1, LGALS9B, NDUFAF4, TMEM163, UNC79, POU5F2, CD79B, VWA2, LCAT, MAGED1, BTBD7, CHKA, NT5C3A, KCNH3, PRDM4, POGK, ISYNA1, ANKRD1, FAM20B,
ATP1B1, TBC1D32, KIR3DL3, OVGP1, PAOX, ADAMTS13, PLA2G15, MACROH2A2, PTGES3, S100A13, HCST, CIPC, ADGRG2, BIRC2, RALBP1, RCE1, SERPINA3, TOR1A, DDB2, TENM4, SLC6A2, SNTN, ZNF682, TOR3A, GPR25,
PURB, CLDN2, CD3D, DYNLT3, VANGL1, TMPRSS11B, LRP12, OR10H1, FUT2, TAS2R43, C15orf62, SLC1A2, ZNF567, IGFBP1, ABHD3, TREX2, SULF1, DNAL1, PTPN5, KCNA2, MACROH2A1, PIWIL1, PACSIN1, AQP6, NAGPA,
ZNF136, IL36R, ZNF439, GPR143, APH1B, APOBEC3A, KLHL34, SLITRK6, SIAH2, ZMYND8, MAST1, KCNA10, NANOGNB, FBXO39, ETFRF1, ZFP92, PLA2G2F, DLX5, ST7L, DBT, TMEM50A, SYCP2, PLSCR5, CHST8, MINDY4,
QPCT, EPDR1, BPNT2, GJB2, SERPINB10, TMEM273, CCDC89, SLAMF7, MAF1, CELA3B, KIAA1549L, ZNF41, PTGS2, LRIG2, CUX2, APOBEC3B, UBL4B, TMEM71, TMEM255A, ST6GAL2, SPATA17, TEC, CREBBP, DEDD2, CSH2,
DNAH9, XRRA1, CIAO2A, TTYH2, CHI3L1, EED, LAX1, TAOK3, TTLL5, SYNDIG1, ARHGAP31, LRRC10, KRTAP5-11, SATB1, SMIM29, GKAP1, PDHB, CYB561D1, PABPC3, PHF24, CTTN, CHRNB4, SLC35A5, H3C7, ABCD3,
LRIT1, ODF1, PNMA5, HPS6, GPR139, LRPAP1, KCNC4, TESMIN, NRN1L, SCYL2, SNX24, MBD3L1, BTBD1, COA8, ZNF410, ZNF507, AGPAT2, LRP1B, ZBED6
